# DNA endonuclease activity

Organism: Mus musculus
Source: Gene Ontology annotations
Aspect: molecular function
Evidence codes: IBA biological aspect of ancestor; IDA direct assay; IEA electronic annotation; IMP mutant phenotype; ISO sequence orthology; ISS sequence or structural similarity; NAS non-traceable author statement

Catalysis of the cleavage of ester linkages within deoxyribonucleic acid by creating internal breaks.

Genes annotated directly (22):
- Ankle1 (ankyrin repeat and LEM domain containing 1): enables, ISS; IBA; IEA; ISO
- Aplf (aprataxin and PNKP like factor): enables, ISS; IEA; ISO
- Dffb (DNA fragmentation factor, beta subunit): enables, IEA
- Dnase1l3 (deoxyribonuclease 1-like 3): enables, ISO; IEA
- Dnase2a (deoxyribonuclease II alpha): enables, ISO; IEA
- Dnase2b (deoxyribonuclease II beta): enables, IDA PMID:10497274; IEA
- Eme2 (essential meiotic structure-specific endonuclease subunit 2): contributes to, IEA; ISO
- Endog (endonuclease G): enables, IMP PMID:25355512; IDA PMID:32095813; IMP PMID:32192768; IBA; 2 more
- Ercc4 (excision repair cross-complementing rodent repair deficiency, complementation group 4): contributes to, ISO | enables, IEA; ISO
- Ercc5 (excision repair cross-complementing rodent repair deficiency, complementation group 5): enables, ISO
- Exog (exo/endonuclease G): enables, IBA
- Mlh1 (mutL homolog 1): contributes to, IBA; IEA
- Mre11a (MRE11A homolog A, double strand break repair nuclease): enables, IEA; ISS; ISO
- Mus81 (MUS81 structure-specific endonuclease subunit): contributes to, IEA; ISO | enables, ISO
- N4bp2 (NEDD4 binding protein 2): enables, IEA; ISO
- Nme1 (NME/NM23 nucleoside diphosphate kinase 1): enables, ISS; IEA; ISO
- Pms2 (PMS1 homolog2, mismatch repair system component): contributes to, IBA
- Rps3 (ribosomal protein S3): enables, IEA; ISO
- Spo11 (SPO11 initiator of meiotic double stranded breaks): enables, IMP (part of meiotic DNA double-strand break formation; part of reciprocal meiotic recombination) PMID:39972125; IMP (part of meiotic DNA double-strand break formation; part of reciprocal meiotic recombination) PMID:39972129; IMP (part of meiotic DNA double-strand break formation; part of reciprocal meiotic recombination) PMID:39972130
- Tatdn1 (TatD DNase domain containing 1): enables, ISS; IEA; ISO
- Uchl3 (ubiquitin carboxyl-terminal esterase L3 (ubiquitin thiolesterase)): enables, ISS
- Zranb3 (zinc finger, RAN-binding domain containing 3): enables, ISS; IBA; IEA; ISO

Complexes and other annotated entities (1):
- MRN double-strand break repair complex: enables, NAS PMID:31147924

Further genes annotated to more specific terms (41):
- Tatdn3 (TatD DNase domain containing 3)
- Dnase1l1 (deoxyribonuclease 1-like 1)
- Exo1 (exonuclease 1)
- Dnase1 (deoxyribonuclease I)
- Ogg1 (8-oxoguanine DNA-glycosylase 1)
- Neil2 (nei like 2 (E. coli))
- Rag1 (recombination activating 1)
- Rad51c (RAD51 paralog C)
- Alkbh1 (alkB homolog 1, histone H2A dioxygenase)
- Dnase1l2 (deoxyribonuclease 1-like 2)
- Polb (polymerase (DNA directed), beta)
- Dna2 (DNA replication helicase/nuclease 2)
- Eme1 (essential meiotic structure-specific endonuclease 1)
- Rad50 (RAD50 double strand break repair protein)
- Apex1 (apurinic/apyrimidinic endonuclease 1)
- Snd1 (staphylococcal nuclease and tudor domain containing 1)
- Mgme1 (mitochondrial genome maintenance exonuclease 1)
- Dclre1c (DNA cross-link repair 1C)
- Nthl1 (nth (endonuclease III)-like 1 (E.coli))
- Xrcc4 (X-ray repair complementing 4)
- Xrcc5 (X-ray repair complementing 5)
- Hmga2 (high mobility group AT-hook 2)
- Ercc1 (excision repair cross-complementing rodent repair deficiency, complementation group 1)
- Xrcc1 (X-ray repair complementing 1)
- Hmga1 (high mobility group AT-hook 1)
- Rbbp8 (retinoblastoma binding protein 8, endonuclease)
- Setmar (SET domain without mariner transposase fusion)
- Dicer1 (dicer 1, ribonuclease type III)
- Slx1b (structure-specific endonuclease subunit SLX1B)
- Neil1 (nei endonuclease VIII-like 1 (E. coli))
- Ptbp1 (polypyrimidine tract binding protein 1)
- Aste1 (asteroid homolog 1)
- Xrcc6 (X-ray repair cross complementing 6)
- Endov (endonuclease V)
- Apex2 (apurinic/apyrimidinic endonuclease 2)
- Xrcc3 (X-ray repair complementing 3)
- Fen1 (flap structure specific endonuclease 1)
- Fan1 (FANCD2/FANCI-associated nuclease 1)
- Gen1 (GEN1, Holliday junction 5' flap endonuclease)
- Neil3 (nei like 3 (E. coli))
- Bivm (basic, immunoglobulin-like variable motif containing)

Identifier: GO:0004520
Synonyms: endodeoxyribonuclease activity
Parent terms: is a endonuclease activity; is a DNA nuclease activity
Child terms with annotated genes: single-stranded DNA endonuclease activity (14); DNA-(apurinic or apyrimidinic site) endonuclease activity (16); DNA endonuclease activity, producing 5'-phosphomonoesters (14); DNA endonuclease activity, producing 3'-phosphomonoesters (8); deoxyribonuclease (pyrimidine dimer) activity (2); flap endonuclease activity (8); double-stranded DNA endonuclease activity (1)
